nuclear speck
Homo sapiens, Harmonizome dataset COMPARTMENTS Text-mining Protein Localization Evidence Scores

A discrete extra-nucleolar subnuclear domain, 20-50 in number, in which splicing factors are seen to be localized by immunofluorescence microscopy. (Gene Ontology, GO_0016607)

Set type: cellular component
Association: protein-cellular component associations from automated text-mining of biomedical literature
Measurement: association by text-mining

Genes (291):
SRSF2, CLK1, CCNL1, SRSF1, RNPS1, CD79A, PNN, CCNL2, TCERG1, NXF1, ALKBH5, MAGOHB, CTLA4, MAGOH, COIL, CLK3, CDK11A, ACIN1, WBP4, PNISR, CBS, U2AF2, ZBTB5, ZBTB8A, CDKL5,
NSRP1, DHX15, TRA2B, SCAF8, HNRNPC, RBM11, PQBP1, RBM14, RBM4, WTAP, PRPF40A, FTO, DYRK1A, HNRNPDL, RSRC1, EAF2, EEF1G, METTL14, GPKOW, SRPK2, PSG9, PABPN1, BCLAF1, LUC7L2, INO80B,
EIF4A3, AFF2, BTG1, CCNT1, SCNM1, SPOP, SRPK1, RBM23, LRRC8C, HIPK1, RBM27, FOXJ3, PCBP3, CXXC1, INPPL1, TCIM, NOC3L, NKAP, MANF, XAGE1B, BTN1A1, ZC3H14, ZNF74, HIPK3, PCBP4,
FBLL1, PSKH1, TAPBPL, PLCB1, PSPC1, AKIP1, MBNL3, BTNL9, LMNB1, SNW1, CT47A9, TFIP11, PKNOX1, CD86, CTBP1, SF3B4, DDX1, SLC37A2, PIP4K2A, PHF5A, SF1, RBMY1F, THRAP3, CHERP, CCNA1,
LMNA, ZC3H13, KMT5A, ARL6IP4, METTL3, BTNL2, SNU13, SDCBP2, RGL2, NFX1, HIPK2, RBMY1J, AFF3, DDX20, AQR, ZDHHC23, SPAG16, HEXIM1, WBP11, CDK9, CRYAB, CD80, TAF6, PIAS4, CD276,
SRSF3, WT1, SON, DHX36, UBE2I, PSMD13, CACTIN, NOCT, WNT2, ESRP1, SETD1A, AKAP17A, RBBP6, SAE1, PIAS1, IGHV5-51, PRMT2, HBZ, FRG1, OLFM4, SARNP, ARHGEF11, CEACAM3, HOXD9, CASP8AP2,
RNASE1, BRD4, DDX39A, CPSF3, MBNL2, SRRM2, CPSF1, PPP1R10, CTBP2, SETD1B, PBX2, SF3B2, ERH, SAP18, CTSF, POLDIP3, PIK3C2B, TOPORS, DYRK2, U2AF1, CTNNBL1, DGKQ, HOXA9, RBM5, CD2BP2,
HNRNPA1, CYCS, BNC1, BIRC3, PRMT6, TENM1, RBMY1A1, CEACAM8, AKAP8L, MBD1, CNOT7, THOC5, PIGC, XRN2, CIZ1, CCNA2, PRPF6, SART3, WDR82, HSPB7, RP9, POMC, RAE1, KHDRBS1, RBFOX1,
RANBP9, ATXN1, ELP1, HDAC5, ZNF222, SART1, SP100, NUCLEOLIN, RAB23, RBM15, H2AX, CAPRIN1, AFF1, EDC3, SF3A1, PARN, DDX47, CPSF6, AFF4, CREBBP, CDKN1A, RBBP5, DGKZ, DYRK1B, ALB,
FGFR1, HLA-DPB1, GEMIN5, GEMIN4, MXI1, IGLV7-43, MAEA, VPREB1, KCNG1, ITGAL, NBPF8, ATRX, SF3A2, LGALS4, PPP2R5C, APBB1, CDK19, BCOR, MEF2C, SRSF5, EFTUD2, XPO1, GADD45A, KAT5, PIM1,
PPIG, YWHAG, HDAC4, SSX1, BBOX1, NCOR2, PRPF3, CNOT8, SMARCA2, XRN1, KAT7, AKAP8, ZFX, FMR1, H4C1, H4C3, H4C2, H4C8, H4C9, H4C5, H4C11, H4C14, H4C15, H4C12, H4C6,
H4C4, H4C16, H4C13, PCBP1, NCOR1, PRPF8, PCBP2, RPS7, SORBS1, TJP2, NPM1, HSPA4, RNMT, CD58, HTT, MAPK8
